Organism: Homo sapiens
Source: miEAA, GO Annotations indirect mature

microRNAs (31):
hsa-miR-1208 hsa-miR-140-3p hsa-miR-149-3p hsa-miR-155-5p hsa-miR-181a-2-3p hsa-miR-1909-3p hsa-miR-193b-3p hsa-miR-214-3p hsa-miR-3619-5p hsa-miR-4423-3p hsa-miR-4530 hsa-miR-4649-3p hsa-miR-4716-3p hsa-miR-4723-5p hsa-miR-4728-5p hsa-miR-5008-5p hsa-miR-5092 hsa-miR-5698 hsa-miR-6089 hsa-miR-6509-3p hsa-miR-6510-5p hsa-miR-6722-3p hsa-miR-6785-5p hsa-miR-6794-5p hsa-miR-6798-5p
hsa-miR-6825-5p hsa-miR-6870-5p hsa-miR-6883-5p hsa-miR-7111-5p hsa-miR-761 hsa-miR-874-5p

microRNA set: proline-tRNA ligase activity (GO:0004827)
